tRNA aminoacylation (GO:0043039)
Danio rerio, FishEnrichr library GO Biological Process 2018

Set type: genes annotated to a Gene Ontology biological process

Genes (10):
aimp1a, aimp1b, gatb, mars1, tars1, tars3, vars1, vars2, yars1, yars2
